Organism: Rattus norvegicus
Source: Gene Ontology annotations
Aspect: molecular function
Evidence codes: IBA biological aspect of ancestor; IEA electronic annotation; ISO sequence orthology

Genes annotated directly (4):
- Chpf (chondroitin polymerizing factor): enables, IEA; ISO
- Chpf2 (chondroitin polymerizing factor 2): enables, IEA; ISO
- Chsy3 (chondroitin sulfate synthase 3): enables, IBA; IEA; ISO
- Chsy1 (chondroitin sulfate synthase 1): enables, IBA; IEA; ISO

GO term: N-acetylgalactosaminyl-proteoglycan 3-beta-glucuronosyltransferase activity
Catalysis of the reaction: N-acetyl-beta-D-galactosaminyl-(1,4)-beta-D-glucuronosyl-proteoglycan + UDP-alpha-D-glucuronate = beta-D-glucuronosyl-(1,3)-N-acetyl-beta-D-galactosaminyl-(1,4)-beta-D-glucuronosyl-proteoglycan + UDP.
Identifier: GO:0050510
Synonyms: N-acetylgalactosaminyl-proteoglycan 3-b-glucuronosyltransferase activity
Parent terms: is a glucuronosyltransferase activity
